# regulation of defense response

Organism: Gallus gallus
Source: Gene Ontology annotations
Aspect: biological process
Further genes annotated only to more specific terms: 372
Evidence codes: IEA electronic annotation

Any process that modulates the frequency, rate or extent of a defense response.

Genes annotated directly (2):
- FBXL2 (F-box and leucine rich repeat protein 2): involved in, IEA
- LACC1 (LACC1 laccase domain containing 1): involved in, IEA

Identifier: GO:0031347
Parent terms: is a regulation of response to stress
Regulates: regulates defense response
Child terms with annotated genes: regulation of antimicrobial humoral response (3); negative regulation of defense response (108); positive regulation of defense response (186); regulation of innate immune response (233); regulation of defense response to virus (23); regulation of inflammatory response (139); regulation of defense response to bacterium (7); regulation of behavioral fear response (2)
